# tongue disease

Organism: Saccharomyces cerevisiae S288C
Source: Alliance of Genome Resources disease annotations
Evidence codes: IEA electronic annotation

A mouth disease located in the tongue.

Associated genes (2):
- OGG1 (8-oxoguanine glycosylase OGG1): marker via orthology, IEA based on OGG1 (Hsa)
- SOD2 (superoxide dismutase SOD2): marker via orthology, IEA based on SOD2 (Hsa)

Further genes annotated to more specific terms (5):
- AAH1 (adenine deaminase)
- MAD3 (Mad3p)
- MPH1 (3'-5' DNA helicase)
- MUP1 (Mup1p)
- TSC11 (TORC2 complex subunit TSC11)

Identifier: DOID:10944
Synonyms: microglossia; microglossias; tongue diseases
Parent terms: is a mouth disease
Child terms with annotated genes: Tongue Neoplasms (5)
